CSNK1A1 (Homo sapiens): relations recorded in MSigDB transcription factor motif sets

CSNK1A1 has its expression controlled by BPTF; JUN; STAT1; YY1.